# ash2 (absent, small, or homeotic discs 2)

Organism: Drosophila melanogaster
Source: GTRD 18.06
Method: at least one ChIP-seq meta-cluster of the factor in the promoter, -1000 to +100 bp from the transcription start site

Bound genes (379):
lft, FBgn0035416, uzip, CG8353, Art7, CG8507, MTF-1, snoRNA:Me28S-A1322, B52, Ythdf, FBgn0082953, sn, gw, Rho1, unc-119, xit, Ada, SecS, Nup62, CG1271, ebi, rswl, Cadps, RpL24-like, prod,
Rab11, Srp54k, CG10237, CCT5, CG9328, snoRNA:Psi18S-920, CG42637, asRNA:CR46262, CG12576, osa, CG34150, snf, CCKLR-17D3, Vps45, CenB1A, CG5104, Ddrgk1, Chchd3, PNPase, Sema2a, tej, chas, Hexim, coro, Nt5a,
ECSIT, Ythdc1, Coq9, CG3735, Kat60, CR43670, prel, CG30496, kra, sesB, Dyrk3, kibra, bun, CG8372, CG11975, qm, mTerf3, CG1582, Alg13, Hph, nesd, CG3071, ras, CG12024, Rpp14a,
Ten-m, CG43346, snoRNA:Psi28S-3308, ATP8A, CG14434, Atxn7, cold, qsm, asRNA:CR46070, Tpc1, Prosbeta1, CG5916, MnM, Gen, CG8206, CG12010, spas, CG15141, CG2225, Hrb98DE, Polr2E, dysf, CG11052, hay, tRNA:Ser-GCT-1-1,
CG6791, jar, CG34140, TM9SF2, nrv1, CG31523, Cp110, Spf45, CG8360, VhaPPA1-1, Srrm1, mu2, Tango5, CG8414, RpS20, lncRNA:CR45793, Oseg1, MED4, CG10375, mbf1, Sac1, superdeath, CG8128, zpg, CG9393,
SERCA, eEF1alpha1, wech, SuUR, Mkp, RpS10b, su(f), miple2, CG15365, Etfb, Sec5, Sfxn2, RpS26, spn-A, CG11858, CG6766, CG42535, HtrA2, CR15345, LRR, CG10214, Gyc76C, CG12134, CG33941, CG15111,
CG8204, PH4alphaEFB, CG17271, CG1888, tefu, pen-2, Peritrophin-A, CG14710, CG34228, eff, CG3587, Taf13, PNUTS, usp, CG6650, CG34001, Naxe, asRNA:CR44169, rdog, Pxt, fend, RpL32, Ote, Ipk2, Ttc7,
CG45101, Rfx, Prp19, CG42671, armi, Cdk7, CG17065, CG15561, Dad, Fpgs1, spict, CG15208, Shark, AP-2alpha, CG43345, opm, Hipk, Trp1, CG11899, E(var)3-9, Cypl, tRNA:Ser-GCT-2-4, snoRNA:Psi18S-1086, Hcs, CG11601,
lncRNA:CR45962, Rcc1, Naus, FBgn0265434, Miro, Hrb87F, CG12237, Srp19, CG18273, fal, Coq8, nw, CG4313, trx, bsd, ttm50, fsd, CG32276, Psf1, CG17078, CG42553, CG3638, CG12935, CG5276, vlc,
lncRNA:CR43651, Mtl, Pgant35A, vari, CG42542, pyd, shot, Strip, p130CAS, CG32075, CG10555, Mic26-27, Cog3, Ptpa, RpS30, Spn88Ea, Cyp6a22, CG7997, egl, Mkp3, CG6891, Girdin, Sfxn1-3, CG6094, Exo70,
lmgA, SkpA, yrt, jvl, FBgn0028993, CG45100, dob, His-Psi:CR33805, endos, CG41099, Rcd2, Ugt316A1, wde, CG13365, temp, Vsp37A, CG4497, Alh, Lk6, lncRNA:CR43242, Nup98-96, CG4025, Mtch, sax, Cnb,
stck, Jupiter, milt, Lrrk, snoRNA:Psi28S-2562, Gprk2, mRpL11, snoRNA:Psi18S-1295, Pgant3, CG10274, Rich, CtBP, mir-3641, HDAC3, Noa36, Sarm, Sec61gamma, Tapdelta, Nek2, Hs2st, CG9003, Mms19, Kpc1, Pi3K92E, CG45086,
Sam-S, CG1463, CG6700, CG9662, Gnptab, PIG-T, Gtpx, CG7789, Cpsf160, lncRNA:CR46257, Polr2J, pan, Ddx1, Nhe1, tRNA:Met-CAT-1-1, CG7943, CG11597, Not1, Asx, asRNA:CR44982, CG13955, CG15891, CG3857, RhoU, Hml,
Ctr9, CG15118, eIF5B, CG5946, CG3223, tRNA:Ser-GCT-2-5, Rrp42, CG5776, CG12945, VhaAC45, Git, Rack1, FBgn0035707, CG3156, Reph, CG2712, Nf-YC, RpS17, CG3815, cact, CG5611, tRNA:Val-CAC-1-1, Nop17l, Galphaq, Elp2,
Pep, snoRNA:Me18S-C1968, Kdsr, stx, Hmt4-20, bai, Rassf, Myo31DF, smo, for, snoRNA:Psi18S-301, mAcon1, beag, CG9747, CG11679, fra, CG15435, CG4045, CG15892, CG7950, mbc, Hsc70-4, RanGAP, CycD, Ak2,
mRpL27, Pex13, disp, lmgB
